Organism: Mus musculus
Source: miEAA, NPInter mature

microRNAs (13):
- mmu-miR-18a-3p
- mmu-miR-30a-3p
- mmu-miR-30b-3p
- mmu-miR-30c-2-3p
- mmu-miR-30d-5p
- mmu-miR-30e-3p
- mmu-miR-326-3p
- mmu-miR-330-3p
- mmu-miR-375-3p
- mmu-miR-384-3p
- mmu-miR-491-5p
- mmu-miR-501-3p
- mmu-miR-92a-2-5p

microRNA set: Adar
